# positive regulation of receptor-mediated endocytosis

Organism: Homo sapiens
Source: miEAA, miRPathDB GO Biological process mature

microRNAs (3):
hsa-miR-6875-5p hsa-miR-200b-3p hsa-miR-200c-3p
